PLXDC2
Homo sapiens, Enrichr library BioPlex 2017

Set type: proteins that physically interact with the named protein or belong to its complex
Resource: http://bioplex.hms.harvard.edu/

Genes (22):
AKR1C4, ATP6V1F, CTDNEP1, DHRS7, DNAJB9, HACL1, IGFBP1, INSL5, KCNJ8, LRRC42, MANEAL, RHEX, SERPINB8, SLC31A1, TMEM131, TTC17, UBR2, UFSP2, UPK3BL1, VMA12, VMA22, ZFYVE27
